Cell type: Oligodendrocytes, Blood
Species: Mus musculus
Database: singleCellBase
Papers: Cortical Neural Stem Cell Lineage Progression Is Regulated by Extrinsic Signaling Molecule Sonic Hedgehog
Tissue: Blood

Markers, PMID 32234482 (4):
Olig1, Olig2, Pdgfra, Sox10
